autosomal dominant nocturnal frontal lobe epilepsy
Xenopus tropicalis, Alliance of Genome Resources disease annotations

A frontal lobe epilepsy that is characterized by autosomal dominant inheritance with childhood onset of clusters of brief nocturnal motor seizures with hyperkinetic or tonic manifestations.

Identifier: DOID:0060681
Synonyms: ADNFLE; autosomal dominant epilepsy; ENFL; FAMILIAL SLEEP-RELATED HYPERMOTOR EPILEPSY; nocturnal epilepsy, frontal lobe type; nocturnal frontal lobe epilepsy
Parent terms: is a autosomal dominant disease; is a frontal lobe epilepsy
Child terms with annotated genes: autosomal dominant nocturnal frontal lobe epilepsy 1 (1); autosomal dominant nocturnal frontal lobe epilepsy 3 (1); autosomal dominant nocturnal frontal lobe epilepsy 4 (1); autosomal dominant nocturnal frontal lobe epilepsy 5 (1)
Evidence codes: IEA electronic annotation

Associated genes (1):
- chrnb2 (cholinergic receptor nicotinic beta 2 subunit): implicated via orthology, IEA based on CHRNB2 (Hsa)

Further genes annotated to more specific terms (3):
- chrna4 (cholinergic receptor, nicotinic alpha 4)
- chrna2 (cholinergic receptor, nicotinic alpha 2)
- kcnt1 (potassium channel, sodium activated subfamily T, member 1)
